# Alveolar ridge overgrowth

Organism: Homo sapiens
Source: Human Phenotype Ontology gene annotations

Increased width of the alveolar ridges.

Genes with this phenotype in their diseases (14):
- ANKH (ANKH inorganic pyrophosphate transport regulator): craniometaphyseal dysplasia, autosomal dominant (OMIM:123000, 2/2)
- BRF1 (BRF1 general transcription factor IIIB subunit): Cerebellar-facial-dental syndrome (ORPHA:444072, frequent)
- DHCR24 (24-dehydrocholesterol reductase): desmosterolosis (OMIM:602398, 1/2)
- DPH5 (diphthamide biosynthesis 5): neurodevelopmental disorder with short stature, prominent forehead, and feeding difficulties (OMIM:620070, 1/5)
- FTO (FTO alpha-ketoglutarate dependent dioxygenase): lethal polymalformative syndrome, Boissel type (OMIM:612938, 6/6)
- NTRK1 (neurotrophic receptor tyrosine kinase 1): Hereditary sensory and autonomic neuropathy type 4 (ORPHA:642, occasional)
- OFD1 (OFD1 centriole and centriolar satellite protein): orofaciodigital syndrome I (OMIM:311200)
- PIGA (phosphatidylinositol glycan anchor biosynthesis class A): multiple congenital anomalies-hypotonia-seizures syndrome 2 (OMIM:300868, 2/2)
- RBM10 (RNA binding motif protein 10): TARP syndrome (ORPHA:2886, very rare)
- SC5D (sterol-C5-desaturase): lathosterolosis (OMIM:607330, 1/1)
- SH3BP2 (SH3 domain binding protein 2): cherubism (OMIM:118400)
- SNRPN (small nuclear ribonucleoprotein polypeptide N): Prader-Willi syndrome due to translocation (ORPHA:177907, occasional)
- TBX15 (T-box transcription factor 15): pelviscapular dysplasia (OMIM:260660)
- WDR4 (WDR4 tRNA N7-guanosine methyltransferase non-catalytic subunit): microcephaly, growth deficiency, seizures, and brain malformations (OMIM:618346, 2/2)

Further genes annotated to more specific terms (1):
- CD96 (CD96 molecule)

Identifier: HP:0009085
Synonyms: Alveolar ridge excess; Enlarged alveolar ridge; Hyperplasia of alveolar process of jaw; Hyperplasia of alveolar ridge; Increased size of alveolar ridge; Overgrowth of alveolar ridge
Parent terms: is a Abnormal alveolar ridge morphology
Child terms with annotated genes: Thick anterior alveolar ridges (1)
